# protein kinase complex

Organism: Homo sapiens
Source: Harmonizome dataset GO Cellular Component Annotations 2023
Set type: cellular component
Association: gene-cellular component associations from curated gene annotations
Measurement: association by literature curation

A protein complex which is capable of protein kinase activity. (Gene Ontology, GO_1902911)

Genes (18):
- AZI2 (5-azacytidine induced 2)
- CAB39 (calcium binding protein 39)
- CAB39L (calcium binding protein 39 like)
- IGF1R (insulin like growth factor 1 receptor)
- IKBKE (inhibitor of nuclear factor kappa B kinase subunit epsilon)
- INSR (insulin receptor)
- INSRR (insulin receptor related receptor)
- IRS1 (insulin receptor substrate 1)
- MAP3K5 (mitogen-activated protein kinase kinase kinase 5)
- NEK10 (NIMA related kinase 10)
- STING1 (stimulator of interferon response cGAMP interactor 1)
- STK11 (serine/threonine kinase 11)
- STRADA (STE20 related adaptor alpha)
- STRADB (STE20 related adaptor beta)
- TANK (TRAF family member associated NFKB activator)
- TBK1 (TANK binding kinase 1)
- TBKBP1 (TBK1 binding protein 1)
- TRAF3 (TNF receptor associated factor 3)

Link: http://amigo.geneontology.org/amigo/term/GO:1902911
